Transcription factor: ATF2 (activating transcription factor 2)
Species: Homo sapiens
Database: ChEA3, ARCHS4 co-expression library
Content: the 300 genes whose expression follows the factor's most closely across public RNA-seq samples

Co-expressed genes (300):
GOLGA7B, PUM2, MLLT11, NREP, GNG2, FNBP1L, PJA2, CLASP2, MAP2, GSTA4, RTN1, SAMTOR, WSB1, SERINC1, RUFY3, CRMP1, MARCHF6, ANKRD46, DPYSL2, TUBA1A, MAPK8, KIDINS220, CBX5, TIA1, SRP9,
ATP6V1A, MAPK10, SSBP2, CREB1, CEP170, APC, RO60, CXADR, REEP1, TMEM259, MORF4L1, EPS15, HSPA13, KIFAP3, ATAT1, STMN1, EPN1, TUBB2B, LCOR, PKIA, CSRNP3, BLCAP, TUBB3, CCNT2, PREPL,
GNB2, YWHAQ, TTC3, DNM2, PCMTD1, LIN7C, PFN1, TRIM2, GDAP1, ZNF598, AURKAIP1, FXYD6, PDS5B, ETNK1, SH3GL1, AASDHPPT, TP53BP1, GPBP1, NACC1, RAB1B, ZDHHC17, EIF5A, NAP1L3, MOB4, CORO1B,
SSR1, PFN2, SOX11, RNF216P1, RAB6A, TMEM35A, PGAP1, BEX4, GIPC1, INA, UPF1, USP47, ANXA11, TULP4, SDF4, HNRNPAB, INO80E, PRKCSH, EEF1D, ZC2HC1A, ARHGDIA, LNPK, ABI2, CDH2, LRRC40,
PXN, LTBR, RPS9, PIGV, ARID2, RAB18, PDAP1, HSDL1, PAK3, DDX54, SCRIB, ENO2, DPYSL5, TAGLN3, UBE3A, MAP2K2, SYNGR2, CTNNA2, PRKAR1A, HMGCR, CD151, ZNF91, ARHGAP5, SCOC, U2AF2,
INPPL1, NCLN, MAP3K11, RPS15, SART1, WDR47, BTF3L4, MRPL12, ATAD3A, RAB3C, CLUH, PGM2L1, DNAJB14, ST8SIA2, PPP1R14B, MAP1B, ZFAND6, ATAD1, PNMA2, MARCHF7, DAZAP1, FSD1L, NELFB, LAMTOR3, KLHL9,
PPDPF, SH3BGRL, LRP10, PCNX3, GET1, UBA52, WASF1, EXOC5, VPS35, SLC2A4RG, OGFR, TRIP6, RTN3, WNK3, PRKACB, CSNK1D, FAM171B, ZNF25, PRELID1, FUT9, ARL6IP4, PAPOLA, PNMA8A, NDUFA5, RPS6KA4,
SPAST, STX7, EPM2AIP1, NME2, TRABD, ZNF292, FAM117B, SMARCAD1, TCF4, RPL8, GRIA1, ZBTB7B, SHOC2, RAB2B, CAPN15, RXRA, MSMO1, RPL28, DNAJA1, MYO1C, SCG3, CAPNS1, DUS1L, ARMCX3, PCNP,
SLC16A14, G3BP2, PLCB3, CNOT7, ANK2, YWHAZ, MIB1, CLASP1, PJA1, PPIP5K2, RAB8B, ADAM15, ZNF787, IRAK1, CENPB, CSNK1A1, SLC71A1, RNF38, TNFRSF1A, TBL1XR1, CYP51A1, H2AB2, NBEA, ESRRA, KIAA2013,
CD81, PPP1R9A, MINDY3, VMA21, S100A11, KLF16, PGAP6, TCEAL7, CGGBP1, MYEF2, UBA6, MGAT4B, NOL4, PHF6, TSPO, TSPYL1, DAAM1, FOXN2, TNKS, CNOT12, ZNF260, ZBTB41, LCORL, NDFIP1, ZNF451,
PIEZO1, MORF4L2, ZYX, RAB1A, FZD3, CALM2, VEZT, BEX1, SF3A2, SBNO2, TELO2, INTS1, PTBP2, RPL36, SYT11, UBE2S, TOX, TRIM36, PIAS1, FLII, GAD1, ZNF22, RBFOX2, RPL12, EML3,
FER, FUBP1, ZNF865, ATXN7L3B, ELAVL4, NIBAN2, BOP1, EIF4G1, PCMTD2, IMPDH1, MTMR7, SACK1H, SCAF1, AP2S1, CDK5R1, ABHD17A, EIF3G, RBM42, MAGED4B, DDX5, DVL1, RAB5C, USP34, EIF3B, GADD45GIP1
